ICK (ciliogenesis associated kinase 1)
Homo sapiens, KEA3, HIPPIE library

Content: binding partners from HIPPIE

Interacting proteins (46):
PSMD1, CDC7, LSM14B, IFT172, CILK1, IFT88, SMAD1, MAK, CENPL, PPP2CB, A4GALT, SMYD2, BAG6, SINHCAF, MCM7, CDK20, CDK16, CDK14, CD247, HSP90AA1, APP, HNRNPL, IFT38, TP53, PSMC6,
RPTOR, FCGR3B, IL1R1, NUP188, FBXO7, MSI2, CDK1, DEPDC1, LARP7, CPSF1, KATNIP, NR0B2, SLC35A1, BMP7, CKS1B, MAPK1, MNAT1, HSP90AB1, A4GNT, SUMO1, HEXIM1
